Disease: amyotrophic lateral sclerosis type 20
Species: Homo sapiens
Database: GenCC gene-disease validity submissions
Identifier: MONDO:0014181

Genes (1):
- HNRNPA1 (heterogeneous nuclear ribonucleoprotein A1): strong (autosomal dominant, Genomics England PanelApp); strong (autosomal dominant, Labcorp Genetics (formerly Invitae)) PMID:23455423 PMID:25002999; strong (autosomal dominant, PanelApp Australia) PMID:23455423 PMID:34291734
